Organism: Homo sapiens
Source: ChEA3 tissue library, skin
Content: genes co-expressed with the factor in samples of this tissue

Co-expressed genes (300):
CTD-2375G15.1, RPL9P16, RP1-232L24.2, TAS2R50, RP11-160A9.3, RP11-753E22.3, PRSS3P1, RPS27P5, FABP5P15, RP11-9E13.4, PRELID3BP4, TXNP7, RPS17P15, PTP4A1P3, OR5B21, SELENOWP1, TSPAN16, SPDYE7P, HMGB1P4, SMUG1P1, RP3-366N23.4, EIF4BP1, RP11-434J24.2, ZNF735, RP11-468H14.1,
OGFOD1P1, APOOP4, MRPL37P1, UBE2CP4, AC005488.11, RP11-307F22.2, RP11-33I11.3, ZNF300P1, RP11-119H12.1, RPS3P6, RP11-57A24.2, PPP1R21, SRP54-AS1, RP11-554D15.2, RP11-804F13.2, TDH, RP11-701I24.1, GOLGA8VP, RP11-565J7.1, TCEAL1, GTF2IP12, NPM1P51, BNIP1, CTA-150C2.20, RP11-680E19.2,
RP11-444B24.2, RPS3AP41, GPATCH2L, XX-CR54.1, CHCHD2P3, RP11-336N8.4, MLLT3, ZNF184, RP11-69I13.1, DTWD1, C11orf58, RP11-305F5.2, CAPZA1, COX6CP1, ZNF285, RP13-147D17.1, ARL6IP1P3, AC007389.1, AC006077.4, MTPAP, RP11-959F10.4, PABIR3, AC092642.1, BNIP2, A1BG,
SFT2D3, SVOP, H2BC16P, EEF1B2P4, OTUD6A, RP5-966M1.4, HSPE1P10, COX15, RP11-570G20.1, TOR1AIP2, RP11-365O16.5, CEP112, RP11-454F8.2, NCR1, SPIB, ZNF416, RPL21P2, RP11-365F18.3, SPA17P1, ABHD1, LRRC37A6P, RP11-3L10.3, GGN, HNRNPA1P22, SPDYE21,
SLC25A53, DMBT1L1, KCNA7, RICTOR, NYAP2, NECAB1, FER1L5, SNRPCP1, DET1, PRSS40A, LILRA2, PLA2G2C, PIP5K1P2, RP11-644F5.10, ZNF549, ZC3H11B, TSLIG1, H2AZP6, RPS6P20, SYDE2, CTB-158E9.2, ADRA1A, UBE2V1P11, CRYBB2P1, ETF1P2,
COMMD10, RP11-356O24.1, RP11-229P13.2, TFPI, PSMA2P3, STMND1, CCDC27, KCTD19, HMGN2P11, ACOXL, DOCK5, CEP76, RPL36P4, AP000357.4, TMEM67, FOXL2NB, NIBAN3, BOLL, CHURC1-FNTB, FAXC, CATIP, SIGLEC8, RP11-12M9.4, CNEP1R1, DNAJC24,
TRPM8, CTC-250P20.2, ZFR2, CRIPTO3, SLC22A11, CAGE1, SLC12A3, PSPN, HCAR1, RDH16, FASTKD1, RP11-106M7.4, WFDC8, ZNF790, RP3-469D22.1, RP11-809N15.3, FAM197Y2, RP11-169L17.3, NUDCD2, CTB-134H23.3, ARHGAP42P4, VTI1A, MOB1A, ZNF674, WDR41,
HECW1, C5AR2, KIF4B, ZNF714, RP11-113A11.1, RAX2, FNIP1, DNAJB13, C12orf60, CATSPERB, BEST4, AGXT, MKRN3, RPL34P31, AC063976.7, RPL35P2, VENTX, GAPDHP31, CHP1, MED28P5, RP11-74M13.4, AMD1P4, TMEM33, RP11-407P2.1, EEF1A1P42,
TLK1, TMEM239, POT1, HYAL4, RP11-79P5.10, AC110926.4, CDC20B, LINC01347, TCEA1P4, RPSAP10, CFAP97D1, ZNF486, PRXL2C, ALDH1L1, CEP89, RP11-466F5.6, RP5-988G15.1, FBXW12, NWD1, PSMA3P1, POLN, FRRS1L, LLPH, RPL7L1P13, MEFV,
CCDC184, SIDT1, RP11-64K10.1, HERC4, CTCFL, SLC36A3, RPL15P20, C8orf34, SEC22B, HLA-L, SLC26A8, INSL6, PIP5KL1, GVQW1, AMN1, SHLD2P2, AC016712.1, POLD2P1, MYCBPAP, AXL, C2CD4A, FAM153CP, WDR12, SLC14A2, ATP1A4,
YWHAQP5, CRYBB2, RP11-190A12.7, RP11-586D19.1, LRRC37A13P, MYT1L, GTF2IP9, BICC1, RP11-449H3.1, PGAM1P5, RP11-208P4.1, NCMAP, THEM4, FAM171B, AC010412.1, AC022405.1, RP11-286N22.8, MILR1, OLA1P3, FAM186A, AC010886.2, CELA3B, IZUMO1, MIER1, GALNT9,
VSIG1, TMEM78, RP11-83M16.3, MKRN9P, RP11-400K9.1, PIP4K2A, TMEM213, RP11-44D5.1, FFAR4, GSTT4, ZNF345, RP11-646I6.3, PPIL4, SLC4A8, NOL4L, TWSG1, HAMP, RP11-268I9.1, HAUS1P1, SLC22A25, CYP3A43, EYA3, GP6, RP11-269G24.7, RP11-61F5.1

Transcription factor: ZNF701 (zinc finger protein 701)
